# mitochondrial small ribosomal subunit

Organism: Macaca mulatta
Source: Gene Ontology annotations
Aspect: cellular component
Evidence codes: IBA biological aspect of ancestor; IEA electronic annotation; ISS sequence or structural similarity

The smaller of the two subunits of a mitochondrial ribosome.

Genes annotated directly (1):
- MRPS18B (mitochondrial ribosomal protein S18B): part of, IEA; IBA; ISS

Genes annotated directly: part of, IBA; IEA (6):
MRPS17, MRPS22, MRPS14, MRPS7, MRPS15, MRPS18C

Genes annotated directly: part of, IEA (9):
MRPL42, MRPS10, MRPS12, MRPS18A, MRPS21, MRPS27, MRPS31, MRPS5, ZNF514

Genes annotated directly: part of, IEA; IBA (5):
- MRPS11 (mitochondrial ribosomal protein S11)
- MRPS16 (mitochondrial ribosomal protein S16)
- MRPS2 (mitochondrial ribosomal protein S2)
- MRPS26 (mitochondrial ribosomal protein S26)
- MRPS6 (mitochondrial ribosomal protein S6)

Genes annotated directly: part of, IBA (6):
MRPS35, MRPS34, MRPS28, MRPS25, MRPS9, DAP3

Identifier: GO:0005763
Synonyms: mitochondrial ribosomal small subunit complex; mitochondrial ribosomal SSU complex
Parent terms: is a organellar small ribosomal subunit; is a mitochondrial protein-containing complex; part of mitochondrial ribosome
